# ZNF260 (zinc finger protein 260)

Organism: Homo sapiens
Source: ChEA3 tissue library, ovary
Content: genes co-expressed with the factor in samples of this tissue

Co-expressed genes (300):
ZNF420 ZNF529 ELMOD2 ZNF569 TRAM1 EIF2AK2 ZNF146 USP38 ZNF322 SMARCA5 ZNF770 CREB1 TAF2 ZNF571 ZNF680 NCOA2 SLC35A5 SMARCAD1 ZNF829 FEM1B CGGBP1 MOB1A ZNF148 TPM4 SLC30A6
SPPL2A RCN2 ZNF607 GABPA ZBTB44 ARL5B UBXN2B SINHCAF ZBTB33 STAU2 ADD3 PCNP SP3 TRUB1 KRAS ZMYM4 HBP1 COMMD2 SPAST ATL2 ZBTB6 PRKCI DSG2 TIA1 CFAP97
HNRNPLL XPO1 POLR2B RBBP4 NAB1 ZNF98 PEX2 MFN1 ZNF33A ZFR ZNF543 UBE3A C5orf24 ALG10B RPS11 ZNF644 SIKE1 REST ADNP TXNDC16 PREPL CTNNB1 CEP70 RAB22A MED21
ZNF518A ZNF107 ZDHHC20 PPP4R2 SPTY2D1 UBTD2 NCKAP1 ZNF649 TMEM106B SPIN1 ZNF681 C5orf15 ZNF730 HSD17B12 FAM8A1 ZYG11B MAGT1 DPY19L4 ARL5A HMG20A MRPL3 DCUN1D1 RNF13 ZMYM2 SOS2
FASTKD2 GTF2I PIK3C2A ZBTB1 STK38L ENPP4 THNSL1 FBXL3 SF3B1 EIF4HP1 IFNGR2 AP5M1 ZNF93 PPM1A BMPR1A EPC1 DSCC1 ZNF573 SRP9 PBX1 TMED7 TP53RK SERP1 MAN1A2 FOXN2
ZMYM1 SPINT2 MAP9 PCMTD2 GPBP1L1 OR10H5 SCAI RNF138 ASNSD1 ANKIB1 GOLM2 NIPSNAP2 ZNF701 TRMT1L MIER1 ZNF250 PAIP1 PLCG2 OSBPL10 CTDSPL2 TMEM260 SKIL SCYL2 DDX6 STAG2
ZMPSTE24 PRKRA KIAA1143 SLC44A2 CAPRIN1 SCAMP1 PCYOX1 AFTPH MORC3 PPP4R3A BBS10 PPP4R3B SYNJ2BP PBRM1 CAPN7 ZNF451 ARPC5 LRATD2 RBBP9 RLF NDUFS1 POT1 SEPTIN2 TM9SF2 ZNF254
ZNF461 ZNF627 AHR B3GNT2 PPEF2 KRCC1 WASHC5 NSMCE2 UBA2 ZBTB41 ZNF800 WWTR1 ZNF24 TOMM70 PPP1R9A APPL1 PPA1 ZNF845 KLF5 RO60 WASL SIX4 TSPAN3 MRPS35 GABPB1
NRSN1 ATP6V1A RYBP MRPL42 VEZF1 FNBP1L KLHDC10 RAB8A HIPK3 SUB1 UQCRFS1 SMU1 KLHL24 PDIK1L EDEM3 TBL1XR1 RBMXL1 MAP4K3 TMEM184C PHIP DIPK2A LIN7C HLTF OMA1 OXR1
SLC30A9 DNAJC10 KDM6A XRCC5 TMEM230 ZNF570 NECTIN3 HACD2 PLSCR1 KRIT1 GOLGA5 ZNF664 TMED10 TMEM128 ZNF626 IREB2 CMTM6 COP1 NAA15 WDR48 AGL PURB SLC38A2 CAND1 SUCO
KANSL1L ZNF525 PARP9 GALNT3 PEX13 TNKS2 ELF2 CAPZA2 POLR2M PPP1CB HNRNPR LMBR1 FAM204A MTCO1P48 RIMBP3C RINT1 XIAP TRPM7 NR1D2 STRBP MEX3C CCDC146 H2AC7 CUL5 PEX1
MAL2 CXADR FYTTD1 MYNN TRAPPC8 NSL1 AL513122.2 PPP2R5C PTAR1 MARCHF7 H2BC4 G2E3 CCNT2 ZKSCAN8 ZNF808 ZFAND6 IFT57 ZNF138 GLRX5 CTD-2245F17.3 NCK1 ZNF181 ZNF879 RICTOR IQGAP1
